Organism: Homo sapiens
Source: Harmonizome dataset HMDB Metabolites of Enzymes
Set type: metabolite
Association: protein-metabolite associations by manual literature curation
Measurement: association by literature curation

Genes (7):
ACSM1, ACSM2A, ACSM2B, ACSM3, ACSM4, ACSM5, ACSM6

Gene set: Valeric acid
A straight-chain saturated fatty acid containing five carbon atoms. (Chemical Entities of Biological Interest Ontology, CHEBI_17418)
Link: http://www.hmdb.ca/metabolites/HMDB00892
